Set: kank1
Organism: Homo sapiens
Source: Harmonizome dataset GeneRIF Biological Term Annotations
Set type: biological term
Association: gene-biological term associations from literature-supported statements describing functions of genes
Measurement: association by literature curation
KN motif and ankyrin repeat domains 1. The protein encoded by this gene belongs to the Kank family of proteins, which contain multiple ankyrin repeat domains. This family member functions in cytoskeleton formation by regulating actin polymerization. This gene is a candidate tumor suppressor for renal cell carcinoma. Mutations in this gene cause cerebral palsy spastic quadriplegic type 2, a central nervous system development disorder. A t(5;9) translocation results in fusion of the platelet-derived growth factor receptor beta gene (PDGFRB) on chromosome 5 with this gene in a myeloproliferative neoplasm featuring severe thrombocythemia. Alternative splicing of this gene results in multiple transcript variants. A related pseudogene has been identified on chromosome 20. [provided by RefSeq, Dec 2014] (NCBI Entrez Gene Database, 23189)

Genes (6):
- ARFGEF1 (ARF guanine nucleotide exchange factor 1)
- IGF1R (insulin like growth factor 1 receptor)
- KANK1 (KN motif and ankyrin repeat domains 1)
- KIF21A (kinesin family member 21A)
- PDK1 (pyruvate dehydrogenase kinase 1)
- RAPGEF4 (Rap guanine nucleotide exchange factor 4)
